Organism: Homo sapiens
Source: DSigDB
Evidence: approved drug, ChEMBL activity

Targets (1):
- KDM4E (lysine demethylase 4E): Potency 10000.0 nM

Compound: TICLOPIDINE HYDROCHLORIDE
